Relations of Homo sapiens RALGDS in MSigDB transcription factor motif sets, through Pathway Commons

RALGDS has its expression controlled by CEBPG; ETS2; HSF1; HSF2; LEF1; MAZ; PDX1; RELA; STAT5A; YY1.